Organism: Xenopus laevis
Source: Alliance of Genome Resources disease annotations
Evidence codes: IEA electronic annotation

Associated genes (2):
- col4a6.S (collagen, type IV, alpha 6 S homeolog): implicated via orthology, IEA based on COL4A6 (Hsa)
- col4a6.L (collagen, type IV, alpha 6 L homeolog): implicated via orthology, IEA based on COL4A6 (Hsa)

Disease: X-linked deafness 6
An X-linked nonsyndromic deafness characterized by severe bilateral sensorineural hearing loss with cochlear malformation in males and mild to moderate hearing loss in females with later onset that has material basis in mutation in the COL4A6 gene on chromosome Xq22.3.
Identifier: DOID:0111740
Synonyms: COL4A6-RELATED CONDITION; DEAFNESS, X-LINKED 6; DFNX6; HEARING LOSS, X-LINKED 6
Parent terms: is a X-linked nonsyndromic deafness
